# mannose biosynthetic process

Organism: Candida dubliniensis CD36
Source: Gene Ontology annotations
Aspect: biological process
Evidence codes: IEA electronic annotation

The chemical reactions and pathways resulting in the formation of mannose, the aldohexose manno-hexose, the C-2 epimer of glucose.

Genes annotated directly (2):
- PMR1 (Ca(2+)/Mn(2+)-transporting P-type ATPase): acts upstream of or within, IEA
- VAN1 (Van1p): acts upstream of or within, IEA

Identifier: GO:0019307
Synonyms: mannose anabolism; mannose biosynthesis; mannose formation; mannose synthesis
Parent terms: is a mannose metabolic process; is a hexose biosynthetic process
